Organism: Homo sapiens
Source: Probes & Drugs

Targets (4):
- JAK2 (Janus kinase 2): biochemical pActivity 4.86
- RORC (RAR related orphan receptor C): biochemical pActivity 4.55
- RAB9A (RAB9A, member RAS oncogene family): biochemical pActivity 5.5
- NPC1 (NPC intracellular cholesterol transporter 1): biochemical pActivity 5.55

Compound: SD-53075
